# Aase Smith syndrome 2

Organism: Homo sapiens
Source: DisGeNET, curated associations
Class: Disease or Syndrome

Associated genes (15):
- RPL5 (ribosomal protein L5): score 0.70; CTD, GENOMICS_ENGLAND, UNIPROT; 2 papers
- GATA1 (GATA binding protein 1): score 0.30; ORPHANET; 2 papers
- RPL15 (ribosomal protein L15): score 0.30; ORPHANET; 1 papers
- RPL18 (ribosomal protein L18): score 0.30; ORPHANET; 1 papers
- RPL26 (ribosomal protein L26): score 0.30; ORPHANET; 1 papers
- RPL27 (ribosomal protein L27): score 0.30; ORPHANET; 1 papers
- RPS10 (ribosomal protein S10): score 0.30; GENOMICS_ENGLAND; 1 papers
- RPS15A (ribosomal protein S15a): score 0.30; ORPHANET; 1 papers
- RPS24 (ribosomal protein S24): score 0.30; GENOMICS_ENGLAND; 1 papers
- RPS27 (ribosomal protein S27): score 0.30; ORPHANET; 1 papers
- RPS28 (ribosomal protein S28): score 0.30; ORPHANET; 1 papers
- RPS29 (ribosomal protein S29): score 0.30; ORPHANET; 1 papers
- RPL35 (ribosomal protein L35): score 0.30; ORPHANET; 1 papers
- ADA2 (adenosine deaminase 2): score 0.30; ORPHANET; 1 papers
- TSR2 (TSR2 ribosome maturation factor): score 0.30; ORPHANET; 1 papers

UMLS: C2931850
